GO term: ventral spinal cord interneuron fate commitment
Species: Xenopus laevis
Database: Gene Ontology annotations
Description: The process in which the developmental fate of a cell becomes restricted such that it will develop into a ventral spinal cord interneuron. Ventral spinal cord interneurons are cells located in the ventral portion of the spinal cord that transmit signals between sensory and motor neurons and are required for reflexive responses.
Identifier: GO:0060579
Parent terms: is a neuron fate commitment; is a cell fate commitment involved in pattern specification; part of spinal cord dorsal/ventral patterning; part of ventral spinal cord interneuron differentiation
Aspect: biological process
Evidence codes: ISS sequence or structural similarity

Genes annotated directly (3):
- ascl1.L (achaete-scute family bHLH transcription factor 1 L homeolog): acts upstream of or within, ISS
- dlx2.L (distal-less homeobox 2 L homeolog): acts upstream of or within, ISS
- foxn4.S (forkhead box N4 S homeolog): acts upstream of or within, ISS
